GO term: nerve growth factor production
Species: Rattus norvegicus
Database: Gene Ontology annotations
Description: The appearance of nerve growth factor (NGF) due to biosynthesis or secretion by cells in a neuron's target field, resulting in an increase in its intracellular or extracellular levels.
Identifier: GO:0032902
Synonyms: beta-nerve growth factor production; NGF production
Parent terms: is a neurotrophin production
Aspect: biological process
Evidence codes: ISO sequence orthology

Genes annotated directly (2):
- Furin (furin (paired basic amino acid cleaving enzyme)): involved in, ISO
- Pcsk6 (proprotein convertase subtilisin/kexin type 6): involved in, ISO
